OR4Q3 (Homo sapiens): relations recorded in curated interaction databases

OR4Q3 interacts with RBM12 (BioGRID) [PMID 33961781]; TMEM179B (BioGRID) [PMID 33961781].